Organism: Mus musculus
Source: Enrichr library ESCAPE
Set type: gene sets from embryonic stem cell studies: binding targets, perturbation responses, interactions and screen hits
Resource: http://www.maayanlab.net/ESCAPE/

Up-regulated or higher (158):
2310022B05Rik, Abcb1a, Abcc2, Acer2, Acss2, Actr5, Adat2, Akap9, Alg1, Amfr, Aoah, Apod, Arnt2, Atraid, Atxn7l1, AW209491, BC013529, Bicd1, Bphl, Btbd1, Calhm5, Caps2, Cc2d2a, Ccl19, Celsr1,
Cep128, Chid1, Clca1, CLCA4, Cldn17, Cldn34c4, Cmbl, Coa8, Col10a1, Commd10, Coq4, Cradd, Crisp1, Cryl1, Cstf3, Dcstamp, Deaf1, Decr1, Dennd11, Dera, Dnajc22, Echs1, Elfn1, Fabp1, Fam161a,
Fancl, Fcer2a, Fign, G730007D18Rik, Galc, Gdap1l1, Gde1, Gm12760, Gm1322, Gm4831, Gm8615, Gm9891, Gpr155, Gprc5d, Gpx8, Grhpr, Gtsf1, Hmgb3, Hsd3b6, Ina, Klk1b1, Kmt2e, Knstrn, Lmf1, Lyplal1,
Med16, Mettl3, Mir297b, Mir300, Morn4, Mrnip, mt-Atp6, Mtmr1, Nbea, Ncoa2, Ndufa5, Ndufaf3, Ndufb11, Nfu1, Nova1, Nudt17, Optn, Or4c12, Or51ac3, Or8b37, Pccb, Pcif1, Pclo, Pcsk1, Phkb,
Phyh, Pi4ka, Pigu, Pla1a, Pla2g1b, Pla2g2e, Plaat3, Polb, Pole2, Ppm1e, Prepl, Prkaa1, Prkca, Pkd2, Prss50, Prune2, Qtrt1, Rbks, Rims2, Ripply1, Rpp21, Rpp38, Sar1b, Setbp1, Sgsm2,
Smdt1, Snrpn, Sobp, Spata24, Spin4, Spmip7, Spock2, Sptssb, Sri, Stra6, Strip1, Supt3, Tcp11l1, Tekt2, Tmem128, Tmem220, Trappc2, Try10, Usp25, Usp31, Veph1, Vwa3b, Wdr64, Wfdc10, Wls,
Xpa, Yy1, Zdhhc2, Zfp101, Zfp110, Zfp280c, Zfp39, Zic3

Down-regulated or lower (129):
Prrt2 Ccn1 Tle6 Dsp Ggact Tor4a Fam81a Rnf26 Cep43 Smc3 Tmem102 Echdc2 Rbm12b2 Ttll6 Abracl Crabp1 Procr Btg3 NAT6 Dmac2 Top2a Smad3 Gpha2 Snora73a Lyset
Taf5 Dohh Clic1 Zc3hc1 Vps11 Wnt7b AU015836 Cpsf2 Dna2 Tubb3 Ppp2r2c Luc7l3 Snora21 Mef2d Tceal9 Naa20 Zdhhc8 Endog Gatm Tagap1 Fsd1 Get3 Clip3 Gramd1a Snx13
Snord3b1 Snord32a Pus7l Nes Uba1y Mrpl36 Cenpo Aldh3b2 Snord35b Rnu2-10 Utp20 Gsto1 Lxn Derl3 Timm21 Elavl3 Mtx1 Tomm40l HPVC-PS Idh1 9930014A18Rik Tmem109 Cwc27 Arfgef2 Or4k42
Sapcd1 Crabp2 Arrdc1 Slfn3 Dnajc8 Pfdn1 Nsmce4a Dhcr7 Rbm33 Dnaaf3 Rhd Pimreg Thap1 Urm1 Snora73b Exosc2 Mex3b Lrrc41 Trmt13 Snora7a Fbxo38 Ybx2 Snord116 Efna5 Akt3
Gabrp Vps50 Cdca7l Ugcg Mrps27 Dnah8 Camkv BC066135 Pnldc1 2610524H06Rik Vaultrc5 Fat2 Rnu1b1 Snora34 Snord3a Syngap1 Serpine1 Snora62 Trmt1 Atxn7l2 Myo18b Snora31 Larp4 Snhg1 Tpbg
Rny3 Usp3 Sfn Rnu12

Set: YY1-22210892
Study: PMID:22210892
